# FOXD4L1 (forkhead box D4 like 1)

Organism: Homo sapiens
Source: ChEA3 tissue library, endocrine glands
Content: genes co-expressed with the factor in samples of this tissue

Co-expressed genes (300):
ATF4, FOXD4, NUTM2E, CICP16, OR5AU1, ADAM11, MRPS15P1, GALR2, MTCO1P4, SMARCE1P3, GHC-602D8.2, CTB-60B18.10, KRT18P4, ASS1P12, POU4F3, TMEM74, AP001331.1, IQCJ, SRRM5, SLC25A44, MTND1P5, FUT5, RP4-764D2.1, POU1F1, SAP18P3,
FOXD4L6, MARK3P3, SLC23A1, NHLH1, MARK2P6, RAB5CP2, RP1-102G20.2, REC114, TMEM95, CCDC17, PPP1R2P6, WASHC2C, TRIM64EP, KISS1, MEP1B, FNDC7, WASHC5, NPTN, PAQR6, PGAM1P3, RP11-365D23.2, KDM5C, OR2L2, TRHR, RP11-456P18.2,
DPPA2P2, CATSPERQ, WASHC2A, ST13P21, ATP6V1C1, PABPN1L, AP5Z1, RP1-232L22__A.1, RP11-723O4.3, RP11-430G17.1, SNX8, CALHM4, PDC, TNFRSF10D, RP3-391O22.3, RP11-1006G14.5, KRT8P29, RP11-361M10.3, GPR152, OGFOD1P1, PPRC1, VN1R11P, SNX32, PEA15, EPHA6,
ATP6V1H, DVL2, PABPC1, CTD-2396E7.7, NUDT17, LAMP1, FAM209A, HCFC1, TEX13D, REM2, RP11-339B21.8, RP11-1281K21.1, OR2L13, SLC22A6, APC2, LHB, SPATA2, BICD1P1, DUSP8, CYP2T3P, RP11-468O2.1, SLC9A3P1, THOC6, RP11-14I17.1, MTCO2P4,
FNDC11, OVGP1, SRSF3, CLDN19, GNAT1, CYCSP55, RP11-779O18.2, FBXO28, WDR26, AC079112.1, CDCP2, ZNF79, CEP162, OTP, FREY1, LINGO3, SACK1G, RPS3AP2, SPATA25, STPG3, PRPS1P2, PSMD1, RPL12P24, SIGLEC18P, SENP3,
ATP6V0D1, RP11-727F15.14, GOLT1A, KLRC3, DLX2, CTD-2623N2.3, APOBEC4, ZC3H3, RP11-18B3.3, TAS2R9, KIDINS220, VHLL, CNTF, UAP1L1, DCDC2C, GARIN5B, CERS1, PAPOLB, SEC31B, AC005559.3, NTF6A, TSC1, PKLR, MICU1, NPIPA2,
LHX4, MCOLN1, EEF1A2, UBR5, LATS2, AMH, PIAS3, CTB-179I1.1, LGALS8, RP11-382M14.1, WNT8B, REXO1L8P, GDI1, SOWAHD, SLC10A5P1, GBA1, SDAD1P1, DOHH, C8orf88, MTFR2, DIAPH3, TAF2, ASAP1, GS1-304P7.1, IGHEP1,
CLCA3P, TET3, UBTFL1, GTF2H1, AFF4, RP11-29H23.5, MARK2P17, MROH4P, RBM19, RP11-20I23.3, AKAP17BP, TEX28, SLC35G6, JPH3, OSTM1, CHM, RAVER1, NDUFAF4P4, CH507-236L23.2, CH507-338C24.2, GOLGA6D, CD300LB, ADM5, RP11-576N17.4, TRMT1,
ATP6V0E1, HNRNPC, MAP7D2, PGBP, GGN, DLG4, PPT1, BRSK1, CHRM4, ZFTRAF1, RP11-1167A19.6, AP000648.6, CKAP2P1, GET3, PROCA1, LYPD1, CTD-2033A16.2, ASXL2, SFPQ, RAB44, OR10V2P, IMPDH1P4, CLK3P2, CCDC169-SOHLH2, FRG2EP,
KYAT1, HCN2, MAP3K19, GOLGA6A, NECTIN2, TTC24, CDC37, PHLDA2, MARK4, CEL, CTNS, RP11-686D22.7, SMG5, MSANTD3, DNA2, VDAC2P4, RP1-102G20.4, TAF5, QSOX2, LZTFL1, ILDR2, KREMEN2, RP3-461F17.1, FBXL19, RP11-309L24.4,
RP11-417N10.3, LY96, FAM50A, NDOR1, HSPE1P22, RP5-1065J22.4, TNKS2, SHBG, SNAI1, TWF1P1, RSPH4A, TEAD1, SCRIB, GDF1, CLIC4P2, RP11-46A10.8, GBF1, IGBP1P4, DPP7, VWA3A, SYMPK, SLC25A52, RP11-686D22.3, TAS2R5, UBN1,
ATG14, RP11-697E2.7, GJB7, PPP1R37, FOXD3, POMZP3, RP11-45M22.4, TRIM60P19, RHBDL1, GNL3LP1, CNTROB, AKT1S1, TPTE2, RNF185, ZFYVE26, GLA, INTS2, CIAO2AP2, FAM131B, GBA1LP, PLEKHA3P1, GET1P1, SLC25A6P5, RP1-186E20.1, CLNS1AP1
